chronic respiratory distress with surfactant metabolism deficiency
Homo sapiens, GenCC gene-disease validity submissions

Identifier: MONDO:0016323

Genes (1):
- SFTPC (surfactant protein C): supportive (autosomal dominant, Orphanet) PMID:20403820 PMID:22018035
